GO term: oxidoreductase complex
Species: Mus musculus
Database: Gene Ontology annotations
Description: Any protein complex that possesses oxidoreductase activity.
Identifier: GO:1990204
Synonyms: oxidation-reduction complex; redox complex
Parent terms: is a catalytic complex
Child terms with annotated genes: glycine cleavage complex (3); ribonucleoside-diphosphate reductase complex (3); procollagen-proline 4-dioxygenase complex (4); NADH dehydrogenase complex (47); fatty acid beta-oxidation multienzyme complex (3); NADPH oxidase complex (16); alpha-ketoacid dehydrogenase complex (18); isocitrate dehydrogenase complex (NAD+) (3); respiratory chain complex II (succinate dehydrogenase) (4); respiratory chain complex III (10); respiratory chain complex IV (22); catalase complex (1); thioredoxin-disulfide reductase complex (1); GMP reductase complex (2); pyrroline-5-carboxylate reductase complex (1); nitric-oxide synthase complex (3)
Aspect: cellular component
Evidence codes: IEA electronic annotation; ISO sequence orthology; ISS sequence or structural similarity

Genes annotated directly (5):
- Hsd17b8 (hydroxysteroid 17-beta dehydrogenase 8): part of, IEA; ISO
- Cbr4 (carbonyl reductase 4): part of, ISS; IEA; ISO
- Ldha (lactate dehydrogenase A): part of, IEA; ISO
- Mettl4 (methyltransferase 4, N6-adenosine): part of, ISO
- Ldhb (lactate dehydrogenase B): part of, IEA; ISO

Further genes annotated to more specific terms (140):
- Abhd11 (abhydrolase domain containing 11)
- Acacb (acetyl-Coenzyme A carboxylase beta)
- Amt (aminomethyltransferase)
- Bckdha (branched chain ketoacid dehydrogenase E1, alpha polypeptide)
- Bckdhb (branched chain ketoacid dehydrogenase E1, beta polypeptide)
- Bckdk (branched chain ketoacid dehydrogenase kinase)
- Cat (catalase)
- Cox4i1 (cytochrome c oxidase subunit 4I1)
- Cox4i2 (cytochrome c oxidase subunit 4I2)
- Cox5a (cytochrome c oxidase subunit 5A)
- Cox5b (cytochrome c oxidase subunit 5B)
- Cox6a1 (cytochrome c oxidase subunit 6A1)
- Cox6a2 (cytochrome c oxidase subunit 6A2)
- Cox6b1 (cytochrome c oxidase, subunit 6B1)
- Cox6b2 (cytochrome c oxidase subunit 6B2)
- Cox6c (cytochrome c oxidase subunit 6C)
- Cox7a1 (cytochrome c oxidase subunit 7A1)
- Cox7a2 (cytochrome c oxidase subunit 7A2)
- Cox7a2l (cytochrome c oxidase subunit 7A2 like)
- Cox7b (cytochrome c oxidase subunit 7B)
- Cox7b2 (cytochrome c oxidase subunit 7B2)
- Cox7c (cytochrome c oxidase subunit 7C)
- Cox8a (cytochrome c oxidase subunit 8A)
- Cox8b (cytochrome c oxidase subunit 8B)
- Cox8c (cytochrome c oxidase subunit 8C)
- Coxfa4 (cytochrome c oxidase associated subunit FA4)
- Cyb5b (cytochrome b5 type B)
- Cyb5r3 (cytochrome b5 reductase 3)
- Cyba (cytochrome b-245, alpha polypeptide)
- Cybb (cytochrome b-245, beta polypeptide)
- Cyc1 (cytochrome c-1)
- Dbt (dihydrolipoamide branched chain transacylase E2)
- Dhtkd1 (dehydrogenase E1 and transketolase domain containing 1)
- Dlat (dihydrolipoamide S-acetyltransferase)
- Dld (dihydrolipoamide dehydrogenase)
- Dlst (dihydrolipoamide S-succinyltransferase)
- Duox1 (dual oxidase 1)
- Duox2 (dual oxidase 2)
- Duoxa1 (dual oxidase maturation factor 1)
- Duoxa2 (dual oxidase maturation factor 2)
- Gcsh (glycine cleavage system protein H (aminomethyl carrier))
- Gldc (glycine decarboxylase)
- Gmpr (guanosine monophosphate reductase)
- Gmpr2 (guanosine monophosphate reductase 2)
- Hadha (hydroxyacyl-CoA dehydrogenase trifunctional multienzyme complex subunit alpha)
- Hadhb (hydroxyacyl-CoA dehydrogenase trifunctional multienzyme complex subunit beta)
- Idh3a (isocitrate dehydrogenase 3 (NAD+) alpha)
- Idh3b (isocitrate dehydrogenase 3 (NAD+) beta)
- Idh3g (isocitrate dehydrogenase 3 (NAD+), gamma)
- Kat2a (K(lysine) acetyltransferase 2A)
- Kdg4 (alpha-ketoglutarate dehydrogenase subunit 4)
- mt-Co1 (cytochrome c oxidase I, mitochondrial)
- mt-Co2 (cytochrome c oxidase II, mitochondrial)
- mt-Co3 (cytochrome c oxidase III, mitochondrial)
- mt-Cytb (cytochrome b, mitochondrial)
- mt-Nd1 (NADH dehydrogenase 1, mitochondrial)
- mt-Nd2 (NADH dehydrogenase 2, mitochondrial)
- mt-Nd3 (NADH dehydrogenase 3, mitochondrial)
- mt-Nd4 (NADH dehydrogenase 4, mitochondrial)
- mt-Nd4l (NADH dehydrogenase 4L, mitochondrial)
- mt-Nd5 (NADH dehydrogenase 5, mitochondrial)
- mt-Nd6 (NADH dehydrogenase 6, mitochondrial)
- Mtarc1 (mitochondrial amidoxime reducing component 1)
- Ncf1 (neutrophil cytosolic factor 1)
- Ncf2 (neutrophil cytosolic factor 2)
- Ncf4 (neutrophil cytosolic factor 4)
- Ndufa1 (NADH:ubiquinone oxidoreductase subunit A1)
- Ndufa10 (NADH:ubiquinone oxidoreductase subunit A10)
- Ndufa11 (NADH:ubiquinone oxidoreductase subunit A11)
- Ndufa12 (NADH:ubiquinone oxidoreductase subunit A12)
- Ndufa13 (NADH:ubiquinone oxidoreductase subunit A13)
- Ndufa2 (NADH:ubiquinone oxidoreductase subunit A2)
- Ndufa3 (NADH:ubiquinone oxidoreductase subunit A3)
- Ndufa5 (NADH:ubiquinone oxidoreductase subunit A5)
- Ndufa6 (NADH:ubiquinone oxidoreductase subunit A6)
- Ndufa7 (NADH:ubiquinone oxidoreductase subunit A7)
- Ndufa8 (NADH:ubiquinone oxidoreductase subunit A8)
- Ndufa9 (NADH:ubiquinone oxidoreductase subunit A9)
- Ndufab1 (NADH:ubiquinone oxidoreductase subunit AB1)
- Ndufaf2 (NADH:ubiquinone oxidoreductase complex assembly factor 2)
- Ndufb1 (NADH:ubiquinone oxidoreductase subunit B1)
- Ndufb10 (NADH:ubiquinone oxidoreductase subunit B10)
- Ndufb11 (NADH:ubiquinone oxidoreductase subunit B11)
- Ndufb11b (NADH:ubiquinone oxidoreductase subunit B11B)
- Ndufb2 (NADH:ubiquinone oxidoreductase subunit B2)
- Ndufb3 (NADH:ubiquinone oxidoreductase subunit B3)
- Ndufb4 (NADH:ubiquinone oxidoreductase subunit B4)
- Ndufb5 (NADH:ubiquinone oxidoreductase subunit B5)
- Ndufb6 (NADH:ubiquinone oxidoreductase subunit B6)
- Ndufb7 (NADH:ubiquinone oxidoreductase subunit B7)
- Ndufb8 (NADH:ubiquinone oxidoreductase subunit B8)
- Ndufb9 (NADH:ubiquinone oxidoreductase subunit B9)
- Ndufc1 (NADH:ubiquinone oxidoreductase subunit C1)
- Ndufc2 (NADH:ubiquinone oxidoreductase subunit C2)
- Ndufs1 (NADH:ubiquinone oxidoreductase core subunit S1)
- Ndufs2 (NADH:ubiquinone oxidoreductase core subunit S2)
- Ndufs3 (NADH:ubiquinone oxidoreductase core subunit S3)
- Ndufs4 (NADH:ubiquinone oxidoreductase core subunit S4)
- Ndufs5 (NADH:ubiquinone oxidoreductase core subunit S5)
- Ndufs6 (NADH:ubiquinone oxidoreductase core subunit S6)
- Ndufs7 (NADH:ubiquinone oxidoreductase core subunit S7)
- Ndufs8 (NADH:ubiquinone oxidoreductase core subunit S8)
- Ndufv1 (NADH:ubiquinone oxidoreductase core subunit V1)
- Ndufv2 (NADH:ubiquinone oxidoreductase core subunit V2)
- Ndufv3 (NADH:ubiquinone oxidoreductase core subunit V3)
- Nox1 (NADPH oxidase 1)
- Nox3 (NADPH oxidase 3)
- Nox4 (NADPH oxidase 4)
- Noxa1 (NADPH oxidase activator 1)
- Noxo1 (NADPH oxidase organizer 1)
- Ogdh (oxoglutarate (alpha-ketoglutarate) dehydrogenase (lipoamide))
- P4ha1 (procollagen-proline, 2-oxoglutarate 4-dioxygenase (proline 4-hydroxylase), alpha 1 polypeptide)
- P4ha2 (procollagen-proline, 2-oxoglutarate 4-dioxygenase (proline 4-hydroxylase), alpha II polypeptide)
- P4ha3 (procollagen-proline, 2-oxoglutarate 4-dioxygenase (proline 4-hydroxylase), alpha polypeptide III)
- P4hb (prolyl 4-hydroxylase, beta polypeptide)
- Pdha1 (pyruvate dehydrogenase E1 alpha 1)
- Pdha2 (pyruvate dehydrogenase E1 alpha 2)
- Pdhb (pyruvate dehydrogenase (lipoamide) beta)
- Pdhx (pyruvate dehydrogenase complex, component X)
- Pdk1 (pyruvate dehydrogenase kinase, isoenzyme 1)
- Pdk2 (pyruvate dehydrogenase kinase, isoenzyme 2)
- Pycr1 (pyrroline-5-carboxylate reductase 1)
- Rac1 (Rac family small GTPase 1)
- Rac2 (Rac family small GTPase 2)
- Rrm1 (ribonucleotide reductase M1)
- Rrm2 (ribonucleotide reductase M2)
- Rrm2b (ribonucleotide reductase M2 B (TP53 inducible))
- Sdha (succinate dehydrogenase complex, subunit A, flavoprotein (Fp))
- Sdhb (succinate dehydrogenase complex, subunit B, iron sulfur (Ip))
- Sdhc (succinate dehydrogenase complex, subunit C, integral membrane protein)
- Sdhd (succinate dehydrogenase complex, subunit D, integral membrane protein)
- Txnrd1 (thioredoxin reductase 1)
- Uqcr10 (ubiquinol-cytochrome c reductase, complex III subunit X)
- Uqcr11 (ubiquinol-cytochrome c reductase, complex III subunit XI)
- Uqcrb (ubiquinol-cytochrome c reductase binding protein)
- Uqcrc1 (ubiquinol-cytochrome c reductase core protein 1)
- Uqcrc2 (ubiquinol cytochrome c reductase core protein 2)
- Uqcrfs1 (ubiquinol-cytochrome c reductase, Rieske iron-sulfur polypeptide 1)
- Uqcrh (ubiquinol-cytochrome c reductase hinge protein)
- Uqcrq (ubiquinol-cytochrome c reductase, complex III subunit VII)
